Organism: Homo sapiens
Source: Enrichr library DisGeNET
Set type: genes associated with a disease
Resource: https://www.disgenet.org

Genes (10):
- NIPA1 (NIPA magnesium transporter 1)
- SAR1B (secretion associated Ras related GTPase 1B)
- TPP1 (tripeptidyl peptidase 1)
- SLC25A15 (solute carrier family 25 member 15)
- SPTBN2 (spectrin beta, non-erythrocytic 2)
- ATXN1 (ataxin 1)
- ATXN3 (ataxin 3)
- FXN (frataxin)
- ATXN2 (ataxin 2)
- CYP7B1 (cytochrome P450 family 7 subfamily B member 1)

Gene set: Decreased vibratory sense
